Organism: Homo sapiens
Source: Harmonizome dataset DisGeNET Gene-Disease Associations
Set type: disease
Association: gene-disease associations curated from genetic association studies
Measurement: genetic association by data aggregation from genome-wide association and other genetic association studies

Genes (68):
- CXCR3 (C-X-C motif chemokine receptor 3)
- KIR3DL1 (killer cell immunoglobulin like receptor, three Ig domains and long cytoplasmic tail 1)
- S100A1 (S100 calcium binding protein A1)
- FUT4 (fucosyltransferase 4)
- PHETA1 (PH domain containing endocytic trafficking adaptor 1)
- MME (membrane metalloendopeptidase)
- HLA-DRB1 (major histocompatibility complex, class II, DR beta 1)
- BCHE (butyrylcholinesterase)
- IL6 (interleukin 6)
- APOA1 (apolipoprotein A1)
- TTR (transthyretin)
- TNF (tumor necrosis factor)
- HAP1 (huntingtin associated protein 1)
- CASP3 (caspase 3)
- ANK1 (ankyrin 1)
- CXCL8 (C-X-C motif chemokine ligand 8)
- APEX1 (apurinic/apyrimidinic endodeoxyribonuclease 1)
- CCL2 (C-C motif chemokine ligand 2)
- AZU1 (azurocidin 1)
- WDR26 (WD repeat domain 26)
- HLA-DQB1 (major histocompatibility complex, class II, DQ beta 1)
- CXCR2 (C-X-C motif chemokine receptor 2)
- ADA (adenosine deaminase)
- IL22 (interleukin 22)
- TLR1 (toll like receptor 1)
- CISH (cytokine inducible SH2 containing protein)
- MAT1A (methionine adenosyltransferase 1A)
- IL12RB1 (interleukin 12 receptor subunit beta 1)
- SERPINA3 (serpin family A member 3)
- IL10 (interleukin 10)
- LBP (lipopolysaccharide binding protein)
- ACAT1 (acetyl-CoA acetyltransferase 1)
- CXCL2 (C-X-C motif chemokine ligand 2)
- CST9 (cystatin 9)
- TYRP1 (tyrosinase related protein 1)
- ITGAM (integrin subunit alpha M)
- CES1 (carboxylesterase 1)
- CD40LG (CD40 ligand)
- S100B (S100 calcium binding protein B)
- IL1B (interleukin 1 beta)
- TLR2 (toll like receptor 2)
- HP (haptoglobin)
- SUMF2 (sulfatase modifying factor 2)
- NOD2 (nucleotide binding oligomerization domain containing 2)
- LAMB1 (laminin subunit beta 1)
- F10 (coagulation factor X)
- SLCO1B3 (solute carrier organic anion transporter family member 1B3)
- VDAC1 (voltage dependent anion channel 1)
- HSPD1 (heat shock protein family D (Hsp60) member 1)
- SPTB (spectrin beta, erythrocytic)
- ELMOD3 (ELMO domain containing 3)
- IL18 (interleukin 18)
- IL17A (interleukin 17A)
- LRG1 (leucine rich alpha-2-glycoprotein 1)
- CRP (C-reactive protein)
- TCOF1 (treacle ribosome biogenesis factor 1)
- CLYBL (citramalyl-CoA lyase)
- CADM1 (cell adhesion molecule 1)
- SCRN1 (secernin 1)
- GEM (GTP binding protein overexpressed in skeletal muscle)
- LGALS3 (galectin 3)
- CCL3 (C-C motif chemokine ligand 3)
- REN (renin)
- CXCL1 (C-X-C motif chemokine ligand 1)
- SELE (selectin E)
- ICAM1 (intercellular adhesion molecule 1)
- TLR4 (toll like receptor 4)
- ACHE (acetylcholinesterase (Yt blood group))

Gene set: Leptospirosis
A primary bacterial infectious disease that involves systemic infection, has_material_basis_in Leptospira, which is transmitted_by contact with water, food, or soil containing urine from the infected animals. The infection has_symptom jaundice, has_symptom chills, has_symptom fever, has_symptom muscle pain, and has_symptom hepatomegaly. (Human Disease Ontology, DOID_2297)
Link: https://www.disgenet.org/browser/0/1/0/C0023364
